Organism: Homo sapiens
Source: Harmonizome dataset GO Molecular Function Annotations 2015
Set type: molecular function

Genes (42):
- AARS1 (alanyl-tRNA synthetase 1)
- AARS2 (alanyl-tRNA synthetase 2, mitochondrial)
- AIMP1 (aminoacyl tRNA synthetase complex interacting multifunctional protein 1)
- CARS1 (cysteinyl-tRNA synthetase 1)
- CARS2 (cysteinyl-tRNA synthetase 2, mitochondrial)
- DALRD3 (DALR anticodon binding domain containing 3)
- DARS1 (aspartyl-tRNA synthetase 1)
- DARS2 (aspartyl-tRNA synthetase 2, mitochondrial)
- EARS2 (glutamyl-tRNA synthetase 2, mitochondrial)
- EPRS1 (glutamyl-prolyl-tRNA synthetase 1)
- FARS2 (phenylalanyl-tRNA synthetase 2, mitochondrial)
- FARSA (phenylalanyl-tRNA synthetase subunit alpha)
- FARSB (phenylalanyl-tRNA synthetase subunit beta)
- FDXACB1 (ferredoxin-fold anticodon binding domain containing 1)
- GARS1 (glycyl-tRNA synthetase 1)
- HARS1 (histidyl-tRNA synthetase 1)
- HARS2 (histidyl-tRNA synthetase 2, mitochondrial)
- IARS1 (isoleucyl-tRNA synthetase 1)
- IARS2 (isoleucyl-tRNA synthetase 2, mitochondrial)
- KARS1 (lysyl-tRNA synthetase 1)
- LARS1 (leucyl-tRNA synthetase 1)
- LARS2 (leucyl-tRNA synthetase 2, mitochondrial)
- LRRC47 (leucine rich repeat containing 47)
- MARS1 (methionyl-tRNA synthetase 1)
- MARS2 (methionyl-tRNA synthetase 2, mitochondrial)
- NARS1 (asparaginyl-tRNA synthetase 1)
- NARS2 (asparaginyl-tRNA synthetase 2, mitochondrial)
- PARS2 (prolyl-tRNA synthetase 2, mitochondrial)
- QARS
- RARS1 (arginyl-tRNA synthetase 1)
- RARS2 (arginyl-tRNA synthetase 2, mitochondrial)
- SARS1 (seryl-tRNA synthetase 1)
- SARS2 (seryl-tRNA synthetase 2, mitochondrial)
- TARS1 (threonyl-tRNA synthetase 1)
- TARS2 (threonyl-tRNA synthetase 2, mitochondrial)
- TARS3 (threonyl-tRNA synthetase 3)
- VARS1 (valyl-tRNA synthetase 1)
- VARS2 (valyl-tRNA synthetase 2, mitochondrial)
- WARS1 (tryptophanyl-tRNA synthetase 1)
- WARS2 (tryptophanyl tRNA synthetase 2, mitochondrial)
- YARS1 (tyrosyl-tRNA synthetase 1)
- YARS2 (tyrosyl-tRNA synthetase 2)

Set: aminoacyl-trna ligase activity
Catalysis of the formation of aminoacyl-tRNA from ATP, amino acid, and tRNA with the release of diphosphate and AMP. (Gene Ontology, GO_0004812)
Link: http://amigo.geneontology.org/amigo/term/GO:0004812
